Organism: Homo sapiens
Source: miEAA, Cellular miRNAome Highly expressed mature

microRNAs (8):
hsa-miR-191-5p, hsa-miR-26a-5p, hsa-miR-302a-5p, hsa-miR-302b-3p, hsa-miR-30a-5p, hsa-miR-423-5p, hsa-miR-92a-3p, hsa-miR-92b-3p

microRNA set: Highly expressed in Ectoderm precursor derived
